TP53 (tumor protein p53)
Homo sapiens, ChEA3, GTEx co-expression library

Content: the 300 genes whose expression follows the factor's most closely across GTEx samples

Co-expressed genes (300):
FBL, SF3B3, RPS2, CDCA4, APEX2, SNRPB, RPLP0, RCC2, XRCC5, AQR, RPL18A, DDB2, GAR1, SLC35F2, APRT, SERBP1, EIF3D, NAT10, AMMECR1, PA2G4, NFKB1, GNAI3, HNRNPF, RPS18, RPL12,
MTA2, RPS19, PTBP1, DHX8, RPL29, QTRT2, BTF3, RACK1, DGUOK-AS1, EFNA4, RPL23A, ABT1, RAD18, RPLP1, TTF2, ATP7A, RPS29, EEF1G, RPS14, RPL27, ARF6, MASTL, RPL36A, MOB1A, RPS15A,
RPS10, RPL10A, PTBP3, MRE11, SLC12A9-AS1, CDK12, DUSP11, CCDC92, RPS12, RPS5, CASP2, RPL39, ZNF217, NUP205, RPL7A, MGME1, ELF1, UMPS, MCM3, APEX1, MIS18BP1, EIF6, CKS1B, RAB35, SMARCC1,
TCF19, GTF3C2, DKC1, MBD2, HNRNPAB, ZSCAN25, CCDC137, RPL30, APH1A, MCM5, TEC, GDI2, CD44, RPS13, RPS21, INTS5, RPL8, PRPF40A, ZDHHC5, RRM1, NDC1, RPL19, WDR46, G3BP1, RPL27A,
ZFP64, OTUD6B-AS1, SLC25A43, RPL28, CDC42, DHX15, RPLP2, LRRK1, FDXACB1, SINHCAF, RPS3, KDM5A, TRAF7, SDR42E1, CDC23, EIF5A, HNRNPL, FBXO46, RMI2, SERPINB8, MOCS2, TET3, TRAF3IP2, QARS, DCTN5,
CDCA7, NR2C2AP, YTHDF2, SP1, RPL36, ZNF800, RTCB, TTC27, LINS1, POLE2, ACTL6A, PPAN, ARPC2, PUM3, VPS25, NPM3, SNRNP40, PLEKHF2, MPP2, CAPZA1, TTC7B, EIF4A3, IMPDH2, HNRNPD, STK24,
SNHG29, BARD1, CDT1, RPS16, PES1, SSRP1, AMIGO1, TGS1, LTB4R2, TCEA2, CDC42BPA, RFC2, ZNF667-AS1, PPIH, RPS28, EIF2S3, RPSA, RAB38, HLA-DQB2, OTULIN, FRS3, PPP1R9A, DNAL1, WDR36, HEATR1,
LRBA, SERTAD2, NRAS, RPL32, RNH1, NCAPD2, APBB1, EIF4A1, HDAC3, TUT7, CAMTA1, RPL22L1, CRYBG1, RPS7, PCNA, RPS23, CENPP, TLCD3A, NME2, RPL35, SNHG33, TFAP2C, CD82, RPL41, COA5,
ZNF317, CCDC71, GM2A, POLD1, KIAA0408, DCLRE1C, RPL18, RPS6KL1, BORA, IGIP, DYNLL2, TBC1D22A, EIF3M, ZNF415, ACTR3, EIF3F, TDG, IFI16, RARS1, RPS9, PI4K2B, C3orf18, GID8, RPL23, CLIC1,
ITPA, DNMBP, MCM9, NECAP2, NUP37, TMPO, UBE2Z, CENPM, SCAMP2, CDK4, PSME3, RPS6KB2, PHB2, RNPEP, REEP4, HNRNPUL1, TMEM102, NSUN2, ZW10, SNORA62, RFWD3, DNAAF9, POGLUT1, TFAP2A, HCP5,
AP3M1, NGRN, PALB2, EEF1B2, COX10-DT, ZNF813, KDM2B, ICA1L, SRP72, ZBTB24, ARHGEF19, WDR76, TNFAIP8, PPP1R3F, FRRS1, TRADD, AURKB, TOPBP1, ALYREF, RPL11, FAM110A, IQGAP1, METTL8, RPRD1A, SCAF4,
ABHD14A, RPL14, ZNF430, SF3B4, MCM2, INTS14, SLC61A1, CDS2, LSM8, MAP6, PYM1, ALG10B, ETV3, SAPCD1, JUP, UBE2C, ZSCAN18, SACK1C, PSME1, ATAD2B, SMU1, DNAJC18, PSMB8, NOB1, NUSAP1
